# regulation of plasma membrane organization

Organism: Canis lupus familiaris
Source: Gene Ontology annotations
Aspect: biological process
Evidence codes: IEA electronic annotation

Any process that modulates the frequency, rate or extent of plasma membrane organization.

Genes annotated directly (1):
- ATP8B1 (ATPase phospholipid transporting 8B1): involved in, IEA

Further genes annotated to more specific terms (7):
- ASAP1 (ArfGAP with SH3 domain, ankyrin repeat and PH domain 1)
- MYH9 (myosin heavy chain 9)
- QTRT1 (queuine tRNA-ribosyltransferase catalytic subunit 1)
- FASLG (Fas ligand)
- SYTL4 (synaptotagmin like 4)
- RAB3A (RAB3A, member RAS oncogene family)
- ATP10A (ATPase phospholipid transporting 10A (putative))

Identifier: GO:1903729
Synonyms: regulation of plasma membrane organisation
Parent terms: is a regulation of cellular component organization
Regulates: regulates plasma membrane organization
Child terms with annotated genes: regulation of membrane tubulation (3); regulation of plasma membrane repair (3); regulation of phosphatidylserine exposure on apoptotic cell surface (1)
